Endometriosis
Homo sapiens, miEAA, miRWalk Diseases mature

microRNAs (3):
hsa-miR-29c-3p, hsa-miR-106b-5p, hsa-miR-196b-5p
